Curated Gene Ontology annotations of one organism
Evidence codes: ISS sequence or structural similarity

host cell cytoplasm (cellular component, GO:0030430)
- Q67825 (Genome polyprotein): located in, ISS

host cell cytoplasmic vesicle membrane (cellular component, GO:0044162)
- Q67825: located in, ISS

host cell membrane (cellular component, GO:0033644)
- Q67825: located in, ISS

host cell mitochondrial outer membrane (cellular component, GO:0044193)
- Q67825: located in, ISS

5'-3' RNA polymerase activity (molecular function, GO:0034062)
- Q67825: enables, ISS

ribonucleoside triphosphate phosphatase activity (molecular function, GO:0017111)
- Q67825: enables, ISS

Organism: Human hepatitis A virus Hu/Germany/GBM/1976
